Set: Gemin6
Species: Homo sapiens
Database: Harmonizome dataset InterPro Predicted Protein Domain Annotations
Description: gem (nuclear organelle) associated protein 6. GEMIN6 is part of a large macromolecular complex, localized to both the cytoplasm and the nucleus, that plays a role in the cytoplasmic assembly of small nuclear ribonucleoproteins (snRNPs). Other members of this complex include SMN (MIM 600354), GEMIN2 (SIP1; MIM 602595), GEMIN3 (DDX20; MIM 606168), GEMIN4 (MIM 606969), and GEMIN5 (MIM 607005).[supplied by OMIM, Jul 2002] (NCBI Entrez Gene Database, 79833)
Link: https://www.ebi.ac.uk/interpro/entry/IPR009422
Set type: protein domain
Association: protein-protein domain associations by sequence similarity to domain signatures
Measurement: association by computational motif search

Genes (1):
GEMIN6
